Relations of Homo sapiens ZNF469 in curated interaction databases, through Pathway Commons

ZNF469 interacts with BRWD3 (BioGRID) [PMID 31753913]; EP300 (BioGRID) [PMID 33742100]; GAN (BioGRID) [PMID 26460568]; H2BC13 (IntAct/BioGRID) [PMID 30021884]; H2BC9 (IntAct/BioGRID) [PMID 30021884]; RIPK4 (IntAct/BioGRID) [PMID 26972000]; VIRMA (BioGRID) [PMID 29507755].